Organism: Homo sapiens
Source: DGIdb

Targets (21):
- SLC2A1 (solute carrier family 2 member 1): NCI
- FFAR1 (free fatty acid receptor 1): agonist; GuideToPharmacology
- SLCO2B1 (solute carrier organic anion transporter family member 2B1): NCI
- CYP2C9 (cytochrome P450 family 2 subfamily C member 9): PharmGKB
- MAP2K3 (mitogen-activated protein kinase kinase 3): NCI
- PPARG (peroxisome proliferator activated receptor gamma): agonist; DTC, GuideToPharmacology, TEND, TdgClinicalTrial
- SCD (stearoyl-CoA desaturase): NCI
- RBP4 (retinol binding protein 4): NCI
- CD40LG (CD40 ligand): NCI
- TG (thyroglobulin): NCI
- HNF4A (hepatocyte nuclear factor 4 alpha): NCI
- PIK3CG (phosphatidylinositol-4,5-bisphosphate 3-kinase catalytic subunit gamma): NCI
- NFE2L2 (NFE2 like bZIP transcription factor 2): NCI
- HSD17B10 (hydroxysteroid 17-beta dehydrogenase 10): DTC
- NPY (neuropeptide Y): NCI
- NR1I2 (nuclear receptor subfamily 1 group I member 2): PharmGKB
- AGTR2 (angiotensin II receptor type 2): NCI
- CRH (corticotropin releasing hormone): NCI
- TRPC5 (transient receptor potential cation channel subfamily C member 5): activator; GuideToPharmacology
- TRPM3 (transient receptor potential cation channel subfamily M member 3): blocker; GuideToPharmacology
- NOS1 (nitric oxide synthase 1): NCI

Compound: ROSIGLITAZONE
